integrase activity
Escherichia coli K-12, Gene Ontology annotations

Catalysis of the integration of one DNA segment into another.

Identifier: GO:0008907
Parent terms: is a catalytic activity, acting on DNA
Child terms with annotated genes: site-specific recombinase activity (12)
Aspect: molecular function
Evidence codes: IEA electronic annotation

Genes annotated directly (1):
- intE (putative integrase): enables, IEA

Further genes annotated to more specific terms (11):
xerC intF intR intS xerD fimB intZ intA intD rpoH fimE
